Organism: Homo sapiens
Source: miEAA, GO Annotations indirect mature

microRNAs (83):
- hsa-miR-1228-3p
- hsa-miR-1237-3p
- hsa-miR-1248
- hsa-miR-1255a
- hsa-miR-1255b-5p
- hsa-miR-1262
- hsa-miR-128-3p
- hsa-miR-186-5p
- hsa-miR-188-3p
- hsa-miR-204-5p
- hsa-miR-211-5p
- hsa-miR-2113
- hsa-miR-216a-3p
- hsa-miR-25-5p
- hsa-miR-2682-3p
- hsa-miR-335-5p
- hsa-miR-3664-3p
- hsa-miR-3664-5p
- hsa-miR-3681-3p
- hsa-miR-377-5p
- hsa-miR-3929
- hsa-miR-4252
- hsa-miR-4287
- hsa-miR-4469
- hsa-miR-4478
- hsa-miR-4497
- hsa-miR-4522
- hsa-miR-455-3p
- hsa-miR-4641
- hsa-miR-4649-3p
- hsa-miR-4659a-3p
- hsa-miR-4659b-3p
- hsa-miR-4685-3p
- hsa-miR-4695-5p
- hsa-miR-4701-3p
- hsa-miR-4713-5p
- hsa-miR-4722-5p
- hsa-miR-4793-3p
- hsa-miR-485-5p
- hsa-miR-500a-5p
- hsa-miR-5010-3p
- hsa-miR-508-5p
- hsa-miR-532-3p
- hsa-miR-5586-5p
- hsa-miR-5694
- hsa-miR-6086
- hsa-miR-629-3p
- hsa-miR-6499-3p
- hsa-miR-6512-3p
- hsa-miR-6516-5p
- hsa-miR-652-5p
- hsa-miR-658
- hsa-miR-661
- hsa-miR-665
- hsa-miR-6720-5p
- hsa-miR-6732-3p
- hsa-miR-6736-5p
- hsa-miR-6742-3p
- hsa-miR-6744-5p
- hsa-miR-6747-3p
- hsa-miR-6752-3p
- hsa-miR-6776-5p
- hsa-miR-6778-3p
- hsa-miR-6781-3p
- hsa-miR-6807-5p
- hsa-miR-6808-5p
- hsa-miR-6832-3p
- hsa-miR-6835-3p
- hsa-miR-6840-3p
- hsa-miR-6849-3p
- hsa-miR-6867-3p
- hsa-miR-6868-3p
- hsa-miR-6875-3p
- hsa-miR-6884-5p
- hsa-miR-6893-5p
- hsa-miR-7112-5p
- hsa-miR-7113-3p
- hsa-miR-7160-5p
- hsa-miR-758-3p
- hsa-miR-766-3p
- hsa-miR-7703
- hsa-miR-940
- hsa-miR-96-5p

microRNA set: neuron death in response to oxidative stress (GO:0036475)
